GATA4 (Homo sapiens): relations recorded in curated interaction databases

GATA4 interacts with ACAD11 (BioGRID) [PMID 35182466]; ACTL6A (BioGRID) [PMID 35182466]; ADNP2 (BioGRID) [PMID 35182466]; AHCTF1 (BioGRID) [PMID 35182466]; AKAP8L (BioGRID) [PMID 35182466]; ALX4 (IntAct/BioGRID) [PMID 20211142]; ALYREF (BioGRID) [PMID 35182466]; AMOT (BioGRID) [PMID 35182466]; ANAPC7 (BioGRID) [PMID 35182466]; AP2A1 (BioGRID) [PMID 35182466]; AP2B1 (BioGRID) [PMID 35182466]; ARHGEF19 (IntAct/BioGRID) [PMID 32203420]; ARID1A (BioGRID) [PMID 35182466]; ARID3B (BioGRID) [PMID 35182466]; ARPC2 (BioGRID) [PMID 35182466]; ATAD3A (BioGRID) [PMID 35182466]; ATAD3B (BioGRID) [PMID 35182466]; ATF1 (BioGRID) [PMID 35659652]; ATP1A1 (BioGRID) [PMID 35182466]; ATP5F1A (BioGRID) [PMID 35182466]; ATP5F1B (BioGRID) [PMID 35182466]; ATP5F1C (BioGRID) [PMID 35182466]; ATP5ME (BioGRID) [PMID 35182466]; ATP5PB (BioGRID) [PMID 35182466]; ATP5PO (BioGRID) [PMID 35182466].
GATA4 interacts with AURKA (BioGRID) [PMID 35182466]; BAZ1B (BioGRID) [PMID 35182466]; BAZ2A (BioGRID) [PMID 35182466]; BCL7A (BioGRID) [PMID 35182466]; BCLAF1 (BioGRID) [PMID 35182466]; BEND3 (BioGRID) [PMID 35182466]; BHLHE40 (BioGRID) [PMID 35659652]; BMI1 (BioGRID) [PMID 35390228]; BPTF (BioGRID) [PMID 35182466]; BRD4 (BioGRID) [PMID 35182466]; BRD9 (BioGRID) [PMID 35182466]; BUB3 (BioGRID) [PMID 35659652]; C17orf49 (BioGRID) [PMID 35182466]; CALM1 (BioGRID) [PMID 35140242]; CALM2 (IntAct/BioGRID) [PMID 35140242]; CALM3 (BioGRID) [PMID 35140242]; CALR (BioGRID) [PMID 35182466]; CANX (BioGRID) [PMID 35271311]; CDC27 (BioGRID) [PMID 35182466]; CDC73 (BioGRID) [PMID 35182466]; CDK1 (BioGRID) [PMID 35182466]; CDKN2AIP (BioGRID) [PMID 35182466]; CEP120 (BioGRID) [PMID 35182466]; CHD1 (BioGRID) [PMID 35182466]; CHD4 (BioGRID) [PMID 35182466].
GATA4 interacts with CHD7 (BioGRID) [PMID 35182466]; CHD8 (BioGRID) [PMID 35182466]; CHMP1A (BioGRID) [PMID 35182466]; CHTOP (BioGRID) [PMID 35182466]; CKAP5 (BioGRID) [PMID 35182466]; CORO1C (BioGRID) [PMID 35659652]; CORO2B (BioGRID) [PMID 35659652]; CPS1 (BioGRID) [PMID 35182466]; CPSF4 (BioGRID) [PMID 35182466]; CRIP2 (HPRD) [PMID 12530967]; CSNK2A1 (BioGRID) [PMID 35182466]; CSNK2A2 (BioGRID) [PMID 35182466]; CSNK2B (BioGRID) [PMID 35182466]; CTBP2 (BioGRID) [PMID 35182466]; CUL2 (IntAct/BioGRID) [PMID 35140242]; CUL4A (BioGRID) [PMID 35182466]; CYB5R3 (BioGRID) [PMID 35182466]; CYP2C19 (IntAct) [PMID 20206639]; DBN1 (IntAct/BioGRID) [PMID 35140242]; DDOST (BioGRID) [PMID 35182466]; DDX1 (BioGRID) [PMID 35182466]; DDX5 (BioGRID) [PMID 35182466]; DHX15 (BioGRID) [PMID 35182466]; DHX37 (BioGRID) [PMID 35182466]; DLGAP5 (BioGRID) [PMID 35182466].
GATA4 interacts with DNAH10 (IntAct/BioGRID) [PMID 35140242]; DNAJA1 (BioGRID) [PMID 35182466]; DNAJA2 (BioGRID) [PMID 35182466]; DNAJB1 (BioGRID) [PMID 35182466]; DNAJB6 (BioGRID) [PMID 35182466]; DNMT3A (BioGRID) [PMID 35182466]; DNMT3B (BioGRID) [PMID 35182466]; DPF2 (BioGRID) [PMID 35182466]; DPPA4 (BioGRID) [PMID 35182466]; ECH1 (IntAct/BioGRID) [PMID 35140242]; EDF1 (BioGRID) [PMID 35182466]; EED (BioGRID) [PMID 35182466]; EEF1D (BioGRID) [PMID 35182466]; EEF1G (BioGRID) [PMID 35182466]; EHMT2 (BioGRID) [PMID 35182466]; EIF2S3 (BioGRID) [PMID 35182466]; EIF4A1 (BioGRID) [PMID 35182466]; ELOC (BioGRID) [PMID 35182466]; EMD (IntAct/BioGRID) [PMID 35140242]; EML4 (BioGRID) [PMID 35659652]; EP300 (BioGRID/HPRD) [PMID 11481322, 18252717, 27208796, 35182466]; EP400 (BioGRID) [PMID 35182466]; ERG (IntAct/BioGRID) [PMID 35140242]; ESCO2 (BioGRID) [PMID 35182466]; ESRRG (BioGRID) [PMID 35182466].
GATA4 interacts with EWSR1 (BioGRID) [PMID 35182466]; EZH1 (BioGRID) [PMID 22215809]; EZH2 (BioGRID) [PMID 22215809]; FBLL1 (BioGRID) [PMID 35182466]; FEV (IntAct/BioGRID) [PMID 35140242]; FLOT1 (BioGRID) [PMID 35182466]; FLOT2 (BioGRID) [PMID 35182466]; FOS (HPRD) [PMID 9207128]; FOXA1 (BioGRID) [PMID 30572598]; FOXE1 (IntAct/BioGRID) [PMID 25609649]; FUS (BioGRID) [PMID 35659652]; FYTTD1 (BioGRID) [PMID 35182466]; GATAD1 (BioGRID) [PMID 35182466]; GATAD2A (BioGRID) [PMID 35182466]; GIPC1 (BioGRID) [PMID 35182466]; GLYR1 (BioGRID) [PMID 35182466]; GNB2 (BioGRID) [PMID 35659652]; GPS2 (BioGRID) [PMID 35182466]; GRAMD1A (BioGRID) [PMID 35182466]; GTF2I (BioGRID) [PMID 35182466]; GTF3C1 (BioGRID) [PMID 35182466]; H1-0 (BioGRID) [PMID 35182466]; H1-1 (BioGRID) [PMID 35182466]; H1-5 (IntAct/BioGRID) [PMID 30021884]; H3-3A (BioGRID) [PMID 36089195].
GATA4 interacts with H3-3B (BioGRID) [PMID 36089195]; H3C1 (BioGRID) [PMID 36089195]; H3C10 (BioGRID) [PMID 36089195]; H3C11 (BioGRID) [PMID 36089195]; H3C12 (BioGRID) [PMID 36089195]; H3C2 (BioGRID) [PMID 36089195]; H3C3 (BioGRID) [PMID 36089195]; H3C4 (BioGRID) [PMID 36089195]; H3C6 (BioGRID) [PMID 36089195]; H3C7 (BioGRID) [PMID 36089195]; H3C8 (BioGRID) [PMID 36089195]; HAGH (IntAct/BioGRID) [PMID 35140242]; HAND2 (BioGRID/HPRD) [PMID 11994297]; HDAC1 (BioGRID) [PMID 35182466]; HDAC2 (BioGRID) [PMID 20833366, 35182466]; HDAC3 (BioGRID) [PMID 35182466]; HDLBP (BioGRID) [PMID 36244648]; HMGB1 (BioGRID) [PMID 35182466]; HMGN1 (BioGRID) [PMID 35182466]; HNRNPA0 (BioGRID) [PMID 35182466]; HNRNPA1 (BioGRID) [PMID 35182466]; HNRNPA2B1 (BioGRID) [PMID 35182466]; HNRNPA3 (BioGRID) [PMID 35182466]; HNRNPAB (BioGRID) [PMID 35182466]; HNRNPD (BioGRID) [PMID 35182466].
GATA4 interacts with HNRNPF (BioGRID) [PMID 35182466]; HNRNPH1 (BioGRID) [PMID 35182466]; HNRNPH2 (BioGRID) [PMID 35182466]; HNRNPH3 (BioGRID) [PMID 35182466]; HNRNPM (BioGRID) [PMID 35182466]; HNRNPR (BioGRID) [PMID 35182466]; HNRNPUL2 (BioGRID) [PMID 35182466]; HOXA3 (BioGRID) [PMID 35182466]; HOXA5 (BioGRID) [PMID 35182466]; HSD17B4 (BioGRID) [PMID 35182466]; HSP90AA1 (BioGRID) [PMID 35182466]; HSPA1A (BioGRID) [PMID 35182466]; HSPA1B (BioGRID) [PMID 35182466]; HSPA5 (BioGRID) [PMID 35182466]; HSPA6 (BioGRID) [PMID 35182466]; HSPA7 (BioGRID) [PMID 35182466]; HSPA8 (BioGRID) [PMID 35182466]; HSPA9 (BioGRID) [PMID 35182466]; HSPB1 (BioGRID) [PMID 35182466]; HSPD1 (BioGRID) [PMID 35182466]; ID1 (BioGRID) [PMID 16556596]; ID2 (BioGRID) [PMID 16556596]; ID3 (BioGRID) [PMID 16556596]; IGF2BP2 (BioGRID) [PMID 35182466]; IK (BioGRID) [PMID 35182466].
GATA4 interacts with ILF2 (BioGRID) [PMID 35182466]; ILF3 (BioGRID) [PMID 35182466]; IMPDH2 (IntAct/BioGRID) [PMID 35140242]; INTS10 (BioGRID) [PMID 35182466]; INTS13 (BioGRID) [PMID 35182466]; INTS14 (BioGRID) [PMID 35182466]; IRS4 (BioGRID) [PMID 35182466]; JARID2 (BIND/BioGRID/HPRD) [PMID 15542826, 22215809]; KAT7 (BioGRID) [PMID 35182466]; KDM1A (BioGRID) [PMID 35182466]; KDM5D (BioGRID) [PMID 35182466]; KDM6A (BioGRID) [PMID 22192413]; KHDRBS1 (BioGRID) [PMID 35182466]; KIF20B (BioGRID) [PMID 35182466]; KIF23 (BioGRID) [PMID 35182466]; KIF7 (BioGRID) [PMID 35182466]; KLF13 (IntAct) [PMID 17053787]; KMT2A (BioGRID) [PMID 35182466]; KPNA2 (BioGRID) [PMID 35182466]; KPNA6 (BioGRID) [PMID 35182466]; KRT18 (BioGRID) [PMID 35182466]; LCORL (BioGRID) [PMID 35182466]; LIG3 (IntAct/BioGRID) [PMID 35140242]; LIN9 (BioGRID) [PMID 35182466]; LUC7L2 (BioGRID) [PMID 35182466].
GATA4 interacts with MACROH2A2 (BioGRID) [PMID 35182466]; MAD2L2 (BioGRID) [PMID 35182466]; MAGOHB (BioGRID) [PMID 35182466]; MAPK1 (BioGRID) [PMID 11585926]; MAPK3 (HPRD) [PMID 11585926]; MATR3 (BioGRID) [PMID 35182466]; MBD3 (BioGRID) [PMID 35182466]; MCCC1 (IntAct/BioGRID) [PMID 35140242]; MDC1 (BioGRID) [PMID 14578343]; MED1 (HPRD) [PMID 11724781]; MEF2C (HPRD) [PMID 10790371]; MKNK1 (BioGRID) [PMID 35182466]; MLF2 (BioGRID) [PMID 35182466]; MLXIPL (BioGRID) [PMID 34461288]; MSH2 (BioGRID) [PMID 35182466]; MSH6 (BioGRID) [PMID 35182466]; MTA1 (BioGRID) [PMID 35182466]; MTA2 (BioGRID) [PMID 35182466]; MTA3 (BioGRID) [PMID 35182466]; NAT10 (BioGRID) [PMID 35182466]; NBN (BioGRID) [PMID 35182466]; NCOR1 (BioGRID) [PMID 35182466]; NCOR2 (BioGRID) [PMID 35182466]; NDE1 (BioGRID) [PMID 35182466]; NDEL1 (BioGRID) [PMID 35182466].
GATA4 interacts with NDUFA4 (BioGRID) [PMID 35182466]; NFATC4 (HPRD) [PMID 9568714]; NKX2-5 (BIND/IntAct/BioGRID/HPRD) [PMID 9312027, 10075728, 10948187, 12845333, 15542826]; NONO (BioGRID) [PMID 35182466]; NOP56 (BioGRID) [PMID 35182466]; NR5A1 (BioGRID/HPRD) [PMID 10446911]; NUP160 (BioGRID) [PMID 35182466]; NUP54 (BioGRID) [PMID 35182466]; NUSAP1 (BioGRID) [PMID 35182466]; NVL (BioGRID) [PMID 35182466]; OFD1 (BioGRID) [PMID 35182466]; OGT (BioGRID) [PMID 35182466]; PATZ1 (BioGRID) [PMID 35182466]; PAX9 (IntAct/BioGRID) [PMID 35140242]; PBX1 (BioGRID) [PMID 35182466]; PCBP1 (BioGRID) [PMID 35182466]; PCBP2 (BioGRID) [PMID 35182466]; PCCA (IntAct/BioGRID) [PMID 35140242]; PCCB (IntAct/BioGRID) [PMID 35140242]; PGAM5 (BioGRID) [PMID 35182466]; PGRMC1 (BioGRID) [PMID 35182466]; PHB1 (BioGRID) [PMID 35182466]; PHB2 (BioGRID) [PMID 35182466]; PHC1 (BioGRID) [PMID 35182466]; PHF10 (BioGRID) [PMID 35182466].
GATA4 interacts with PIAS1 (BioGRID/HPRD) [PMID 15337742, 35182466]; PIP4P1 (BioGRID) [PMID 35182466]; PKM (BioGRID) [PMID 35182466]; PLK1 (BioGRID) [PMID 35182466]; POLDIP3 (BioGRID) [PMID 35182466]; POLR2H (BioGRID) [PMID 35182466]; PPHLN1 (BioGRID) [PMID 35182466]; PPIG (BioGRID) [PMID 35182466]; PRKDC (BioGRID) [PMID 35182466]; PRKN (BioGRID) [PMID 35659652]; PRNP (BioGRID) [PMID 36543142]; PROSER1 (BioGRID) [PMID 35182466]; PRPF19 (BioGRID) [PMID 35182466, 35659652]; PRPF40A (BioGRID) [PMID 35182466]; PRPF6 (BioGRID) [PMID 35182466]; PSIP1 (BioGRID) [PMID 35182466]; PSPC1 (BioGRID) [PMID 35182466]; PYCR1 (BioGRID) [PMID 35182466]; PYCR2 (BioGRID) [PMID 35182466]; RAB11A (BioGRID) [PMID 35182466]; RAB6B (BioGRID) [PMID 35182466]; RAB7A (BioGRID) [PMID 35182466]; RACK1 (BioGRID) [PMID 27208796]; RAD50 (BioGRID) [PMID 35182466]; RAF1 (BioGRID) [PMID 36244648].
GATA4 interacts with RALY (BioGRID) [PMID 35182466]; RAN (BioGRID) [PMID 35182466]; RBBP7 (BioGRID) [PMID 35182466]; RBFOX2 (BioGRID) [PMID 35182466]; RBM14 (BioGRID) [PMID 35182466]; RBM3 (BioGRID) [PMID 35182466]; RBPJ (BioGRID) [PMID 36129980]; RECQL (BioGRID) [PMID 35182466]; RFC2 (BioGRID) [PMID 35182466]; RFC4 (BioGRID) [PMID 35182466]; RFWD3 (BioGRID) [PMID 35182466]; RNF2 (BioGRID) [PMID 35390228]; RNPS1 (BioGRID) [PMID 35182466]; RPA1 (IntAct/BioGRID) [PMID 35140242]; RPA2 (IntAct/BioGRID) [PMID 35140242]; RPA3 (IntAct/BioGRID) [PMID 35140242]; RPL10 (BioGRID) [PMID 35182466]; RPL17 (BioGRID) [PMID 35182466]; RPL24 (BioGRID) [PMID 35182466]; RPL32 (BioGRID) [PMID 35182466]; RPN1 (BioGRID) [PMID 35182466]; RPP38 (BioGRID) [PMID 35182466]; RPS15 (BioGRID) [PMID 35182466]; RPS23 (BioGRID) [PMID 35182466]; RPS6 (BioGRID) [PMID 35182466].
GATA4 interacts with RPS7 (BioGRID) [PMID 35182466]; RSF1 (BioGRID) [PMID 35182466]; RTCB (BioGRID) [PMID 35182466]; RUVBL1 (BioGRID) [PMID 35182466]; SAFB (BioGRID) [PMID 35182466]; SALL1 (BioGRID) [PMID 35182466]; SALL2 (BioGRID) [PMID 35182466]; SALL3 (BioGRID) [PMID 35182466]; SALL4 (BioGRID) [PMID 35182466]; SAP18 (BioGRID) [PMID 35182466]; SARNP (BioGRID) [PMID 35182466]; SEC13 (IntAct/BioGRID) [PMID 35140242]; SEC31A (BioGRID) [PMID 35659652]; SF3A1 (BioGRID) [PMID 35182466]; SF3A3 (BioGRID) [PMID 35182466]; SF3B1 (BioGRID) [PMID 35182466]; SF3B5 (BioGRID) [PMID 35182466]; SFPQ (BioGRID) [PMID 35182466]; SLC25A11 (BioGRID) [PMID 35182466]; SLC25A3 (BioGRID) [PMID 35182466]; SLC25A5 (BioGRID) [PMID 35182466]; SLK (IntAct/BioGRID) [PMID 35140242]; SLTM (BioGRID) [PMID 35182466]; SMARCA1 (BioGRID) [PMID 35182466]; SMARCA2 (BioGRID) [PMID 35182466].
GATA4 interacts with SMARCA4 (BioGRID) [PMID 35182466]; SMARCA5 (BioGRID) [PMID 35182466]; SMARCB1 (BioGRID) [PMID 35182466]; SMARCC1 (BioGRID) [PMID 35182466]; SMARCC2 (BioGRID) [PMID 35182466]; SMARCD1 (BioGRID) [PMID 35182466]; SMARCD2 (BioGRID) [PMID 35182466]; SMARCE1 (BioGRID) [PMID 35182466]; SMC1A (BioGRID) [PMID 35182466]; SMC2 (BioGRID) [PMID 35182466]; SMC3 (BioGRID) [PMID 35182466]; SNRNP200 (BioGRID) [PMID 35182466]; SNRNP70 (BioGRID) [PMID 35182466]; SNRPC (BioGRID) [PMID 35182466]; SNRPE (BioGRID) [PMID 35182466]; SNRPF (BioGRID) [PMID 35182466]; SNRPG (BioGRID) [PMID 35182466]; SON (BioGRID) [PMID 35182466]; SOX2 (IntAct/BioGRID) [PMID 28794006, 35140242]; SP1 (BioGRID) [PMID 14988427, 21184844]; SP100 (BioGRID) [PMID 31753913]; SPTY2D1 (BioGRID) [PMID 35182466]; SRF (BioGRID/HPRD) [PMID 11003651, 11158291]; SRP9 (BioGRID) [PMID 35182466]; SRRM2 (IntAct/BioGRID) [PMID 35140242, 35182466].
GATA4 interacts with SRRT (BioGRID) [PMID 35182466]; SRSF2 (BioGRID) [PMID 35182466]; SS18 (BioGRID) [PMID 35182466]; SSBP1 (IntAct/BioGRID) [PMID 35140242]; SSX2 (BioGRID) [PMID 35182466]; SSX2B (BioGRID) [PMID 35182466]; SUGP2 (BioGRID) [PMID 35182466]; SUZ12 (BioGRID) [PMID 22215809]; TADA2A (BioGRID) [PMID 35182466]; TAF15 (BioGRID) [PMID 35182466]; TAF3 (BioGRID) [PMID 35659652]; TARDBP (BioGRID) [PMID 35182466]; TASOR2 (BioGRID) [PMID 35182466]; TBL1XR1 (BioGRID) [PMID 35182466]; TBX5 (BioGRID/HPRD) [PMID 12845333, 35182466]; TCERG1 (BioGRID) [PMID 35182466]; TCF12 (BioGRID) [PMID 35182466]; TFAM (IntAct/BioGRID) [PMID 35140242]; THRAP3 (BioGRID) [PMID 35182466]; TIMM50 (BioGRID) [PMID 35182466]; TMA16 (BioGRID) [PMID 35182466]; TMED10 (BioGRID) [PMID 35182466]; TMEM63A (BioGRID) [PMID 35182466]; TOP1 (BioGRID) [PMID 35182466]; TOP2A (BioGRID) [PMID 35182466].
GATA4 interacts with TOPORS (BioGRID) [PMID 35182466]; TP53 (BioGRID) [PMID 35182466]; TPM1 (IntAct/BioGRID) [PMID 35140242]; TPM3 (IntAct/BioGRID) [PMID 35140242]; TPM4 (IntAct/BioGRID) [PMID 35140242]; TPX2 (BioGRID) [PMID 35182466]; TRA2B (BioGRID) [PMID 35182466]; TRIM28 (BioGRID) [PMID 35182466]; TRIM71 (BioGRID) [PMID 35182466]; TSC1 (BioGRID) [PMID 35182466]; TUBA1B (BioGRID) [PMID 35182466]; TUBA1C (BioGRID) [PMID 35182466]; TUBB4B (BioGRID) [PMID 35182466]; TUFM (BioGRID) [PMID 35182466]; UBE2M (IntAct/BioGRID) [PMID 35140242]; UHRF1 (BioGRID) [PMID 35182466]; UPF1 (BioGRID) [PMID 35659652]; VDAC1 (BioGRID) [PMID 35182466]; VRTN (BioGRID) [PMID 35182466]; WDR3 (BioGRID) [PMID 33648545]; WDR91 (BioGRID) [PMID 35182466]; WIZ (BioGRID) [PMID 35182466]; XRCC1 (IntAct/BioGRID) [PMID 35140242]; XRCC5 (IntAct/BioGRID) [PMID 35140242]; XRCC6 (BioGRID) [PMID 35182466].
GATA4 interacts with YBX1 (BioGRID) [PMID 35182466]; YEATS2 (BioGRID) [PMID 35182466]; YLPM1 (BioGRID) [PMID 35182466]; YWHAG (BioGRID) [PMID 35182466]; ZBTB21 (BioGRID) [PMID 35182466]; ZBTB3 (IntAct/BioGRID) [PMID 20211142]; ZBTB33 (BioGRID) [PMID 35182466]; ZFPM1 (BioGRID) [PMID 35182466]; ZFPM2 (BioGRID/HPRD) [PMID 9927675, 10801815, 18252717, 35182466]; ZMYM2 (BioGRID) [PMID 35182466]; ZNF131 (BioGRID) [PMID 35182466]; ZNF219 (BioGRID) [PMID 35182466]; ZNF281 (BioGRID) [PMID 35182466]; ZNF423 (BioGRID) [PMID 35182466]; ZNF462 (BioGRID) [PMID 35182466]; ZNF638 (BioGRID) [PMID 35182466]; ZNF787 (BioGRID) [PMID 35182466]; ZRANB1 (BioGRID) [PMID 35944360]; ZSWIM8 (BioGRID) [PMID 35182466].
GATA4 is in a complex with MYOCD (CORUM) [PMID 15367672]; SRF (CORUM) [PMID 15367672].